DGIdb Drug Targets 2026
Organism: Homo sapiens
Source: Harmonizome
Sets of proteins targeted by drugs by data aggregation

## ERDOSTEINE
Genes: CELA1, ELANE

## COMPOUND 22A [PMID: 21688779]
Genes: GRM4

## BANOXANTRONE
Genes: NOS2

## SAUVAGINE
Genes: CRHR2, CRHR1

## TROVAFLOXACIN
Genes: CCL18

## COMPOUND 58L [PMID: 30843696]
Genes: P2RY12

## BSJ-04-132
Genes: CDK6, CDK4

## (S)-MEXILETINE
Genes: NFKB1, CYP1A2

## LEUKOCYTE INTERLEUKIN
Genes: IL2RB

## GPI-1485
Genes: FKBP1A

## ZANAMIVIR HYDRATE
Genes: XK

## FMET-ILE-PHE-LEU
Genes: FPR1

## J20 (GALANIN ANALOGUE)
Genes: GALR3, GALR1, GALR2

## V24343
Genes: CNR1

## D-METHIONINE
An optically active form of methionine having D-configuration. (Chemical Entities of Biological Interest Ontology, CHEBI_16867)
Genes: METAP2

## COMPOUND 16G [PMID: 35507418]
Genes: THRB

## COMPOUND 47 [PMID: 28737909]
Genes: CHUK, IKBKB

## TRIMEPRAZINE TARTRATE
Genes: HRH1

## COMPOUND 37 [PMID: 29193967]
Genes: PLA2G7

## D-NAL,CYS,TYR,D-TRP,ORN,VAL,CYS,NAL-NH2
Genes: NMBR, GRPR

## Β-SCORPION TOXIN CN2
Genes: SCN8A

## EXAMPLE 15 [WO2015079413]
Genes: SYNJ2

## YTTRIUM Y 90 ANTI-CEA MONOCLONAL ANTIBODY CT84.66
Genes: CEACAM5

## DEXTROMETHORPHAN/QUINIDINE
Genes: CYP2D6

## ANILERIDINE HYDROCHLORIDE
Genes: OPN4, OPRK1, OPRM1

## DUP-697
Genes: CYP2C9, CYP2C19, CYP1A2

## COMPOUND 2G [PMID: 19309152]
Genes: HCAR2

## SERDEXMETHYLPHENIDATE CHLORIDE
Genes: SLC6A3, SLC6A2

## SSR 146977
Genes: TACR3

## FGFR4 INHIBITOR H3B-6527
Genes: FGF19

